Organism: Rattus norvegicus
Source: Rat Genome Database, Mammalian Phenotype annotations

Genes whose perturbation gives this phenotype (1):
- Ctns (cystinosin, lysosomal cystine transporter): PMID:35695380

Phenotype: cornea deposits
accumulation of minerals, proteins, or other anomalous substances on the cornea
Identifier: MP:0005544
Synonyms: corneal deposits; tunica cornea deposits
Parent terms: is a abnormal cornea morphology
